Mast cell, Mammary gland
Mus musculus, CellMarker 2.0

Cell Ontology: CL:0000097
Papers: Ductal Macrophages Predominate in the Immune Landscape of the Lactating Mammary Gland. Frontiers in immunology 2021 (PMID 34745127)
Tissue: Mammary gland
Condition: normal

Marker genes (1):
- Tpsb2 (tryptase beta 2): experiment (PMID 34745127)
